Organism: Canis lupus familiaris
Source: Gene Ontology annotations
Aspect: molecular function
Evidence codes: IEA electronic annotation

Genes annotated directly (3):
- NR1H2: enables, IEA
- APOA1: enables, IEA
- ABCA12 (ATP binding cassette subfamily A member 12): enables, IEA

GO term: apolipoprotein A-I receptor binding
Binding to an apolipoprotein A-I receptor.
Identifier: GO:0034191
Parent terms: is a apolipoprotein receptor binding
